histidine-tRNA ligase activity
Homo sapiens, Gene Ontology annotations

Catalysis of the reaction: ATP + L-histidine + tRNA(His) = AMP + diphosphate + L-histidyl-tRNA(His).

Identifier: GO:0004821
Synonyms: histidyl-tRNA synthetase activity
Parent terms: is a aminoacyl-tRNA ligase activity
Aspect: molecular function
Evidence codes: IBA biological aspect of ancestor; IDA direct assay; IEA electronic annotation; NAS non-traceable author statement; TAS traceable author statement

Genes annotated directly (2):
- HARS2 (histidyl-tRNA synthetase 2, mitochondrial): enables, IDA PMID:21464306; NAS PMID:7755634; TAS; IEA; 1 more
- HARS1 (histidyl-tRNA synthetase 1): enables, NAS PMID:1549469; IDA PMID:29235198; NAS PMID:7755634; TAS; 2 more
